Gene list: MP:0008660 increased interleukin-10 secretion
Species: Mus musculus
Database: Enrichr library MGI Mammalian Phenotype 2017
Set type: genes associated with a phenotype

Genes (25):
Cd44 Ccr4 Nfil3 Tcra Pink1 Flg Retnlb Clec4d Grn Lat2 Mir155 Hdac11 Dusp4 CCL13 Mefv Mgat5 Adam17 Spp1 Gfi1 Rgs16 Havcr1 Marchf7 Ifng Tnfrsf21 Nfkb2
